Organism: Drosophila melanogaster
Source: TFLink, small- and large-scale evidence

Targets (1):
- eve (even skipped)

Transcription factor: zfh1 (Zn finger homeodomain 1)
